Phenotype: ocular albinism
Species: Mus musculus
Database: Mouse Genome Informatics, Mammalian Phenotype annotations of single-gene genotypes
Description: absence of melanin (pigment) production in the eye with identifiable melanocytes present
Identifier: MP:0006159
Parent terms: is a absent eye pigmentation

Genes whose perturbation gives this phenotype (5):
- Mitf (melanogenesis associated transcription factor): Mitf<Mi-wh>/Mitf<Mi-wh> PMID:18902556
- Bloc1s6 (biogenesis of lysosomal organelles complex-1, subunit 6, pallidin): Bloc1s6<pa>/Bloc1s6<pa> PMID:18715234
- Slc24a5 (solute carrier family 24, member 5): Slc24a5<tm1Lex>/Slc24a5<tm1Lex> PMID:18424845
- Oca2 (oculocutaneous albinism II): Oca2<p-Btlr>/Oca2<p-Btlr>; Oca2<p-2Btlr>/Oca2<p-2Btlr>; Oca2<p-3Btlr>/Oca2<p-3Btlr>; 1 more
- Tyr (tyrosinase): Tyr<c-2J>/Tyr<c-2J> PMID:18715234; Tyr<cm1OR>/Tyr<cm1OR> PMID:9023352; Tyr<c-10J>/Tyr<c-10J>; 4 more
